Organism: Xenopus laevis
Source: Xenbase phenotype annotations

Genes whose perturbation gives this phenotype (2):
- cdh1.L (cadherin 1, type 1 L homeolog): morpholino injection PMID:22378637
- cdh1.S (cadherin 1, type 1 S homeolog): morpholino injection PMID:22378637

Phenotype: abnormally increased mobility of non-neural ectoderm
Abnormal(ly) increased mobility of non-neural ectoderm (Temporary definition).
Identifier: XPO:0115668
